Pou5f1 (POU domain, class 5, transcription factor 1) (part 8 of 9)
Mus musculus, UniBind robust binding sites

Method: ChIP-seq peaks with a well-placed motif match, within 1000 bases of a transcription start site; from most of the collection's experiments

Genes with a site, most supported first, continued:
Nmur1, Dis3l2, Kcnj13, Dgkd, Gm19582, Usp40, Gm15370, Gm19589, 1700067G17Rik, Gm37297, Gm38277, Prlh, Rbm44, ENSMUSG00000083064, Gm19085, Or9s15, Gm44099, Mir149, ENSMUSG00000101995, Capn10, Crocc2, Mir6901, ENSMUSG00000101952, Gm22089, ENSMUSG00000096585,
ENSMUSG00000089791, Gm17634, Gm28404, Gm37566, ENSMUSG00000101330, Tnfrsf11a, ENSMUSG00000089206, Gm18801, Serpinb2, Gm3332, Gm36944, LOC139355246, Gm28359, Gm29104, Tfcp2l1, Mir6346, Inhbb, ENSMUSG00000101224, Cfap221, Steap3, Gm29344, Htr5b, Gm37920, Slc35f5, ENSMUSG00000101600,
Acmsd, Rpl28-ps1, Gm37625, Gm37588, Mir128-1, Cd55, ENSMUSG00000085526, Eif2d, Ikbke, Gm37954, ENSMUSG00000099959, Rab7b, Pm20d1, Slc60a1, Cdk18, Gm29629, Klhdc8a, Prelp, Fmod, Klhl12, Gm37935, Rabif, Gm25612, Ptpn7, Arl8a,
Gm26642, Rnpep, Gm37333, Phlda3, Pkp1, Ascl5, Cacna1s, ENSMUSG00000099337, ENSMUSG00000101413, ENSMUSG00000104509, ENSMUSG00000104118, Gm37124, ENSMUSG00000104145, Mir181b-1, Mir181a-1, ENSMUSG00000098206, ENSMUSG00000103152, ENSMUSG00000099808, Gm18553, B3galt2, Cdc73, Uchl5, Ro60, Edem3, 2810414N06Rik,
Tsen15, Gm38009, Lamc1, ENSMUSG00000102404, Gm28512, Rgsl1, Cacna1e, Gm29441, Mr1, BC034090, ENSMUSG00000093286, ENSMUSG00000077419, Tor3a, Sec16b, Gm37115, Cacybp, 4933417C20Rik, Mir1927, ENSMUSG00000103522, Gm37529, Gpr52, Gm37653, Gm23212, Gm37638, Gm5049,
Gm37357, Gm7496, Gm37767, ENSMUSG00000066752, Fmo4, Fmo2, Gm37049, Rpsa-ps1, Gm16587, Ccdc181, 4930568G15Rik, Tiprl, Gm37864, Gm37469, Ildr2, ENSMUSG00000103400, Fam78b, Gm16701, Tmco1, Gm38381, ENSMUSG00000103463, Mir6354, Gm37748, Gm7299, Gm37030,
Fcgr4, Pfdn2, Nit1, Gm9765, Ly9, Slamf7, Gm37010, Nhlh1, Pea15a, ENSMUSG00000104351, ENSMUSG00000102430, Or10j7, Ifi208, Ifi211, Or6k6, Or6k3, Mptx1, Or6p1, ENSMUSG00000094820, Pld5, ENSMUSG00000093132, Gm37598, Gm38328, ENSMUSG00000101746, ENSMUSG00000104126,
Gm38300, ENSMUSG00000103636, Mixl1, Gm37431, Gm37086, Nvl, Cnih3, Ccdc121rt1, Lbr, Gm37177, Gm5706, Rpl21-ps1, Hlx, Gm26169, Gm37849, Gm19058, ENSMUSG00000104394, Gm37422, Smyd2, Flvcr1, Ppp2r5a, Gm37432, Kcnh1, Gm2367, Syt14,
Gm37650, Mir205, Gm37674, ENSMUSG00000103776, A330023F24Rik, Gm16897, Gm37132, Gm8155, Ppp1r14c, ENSMUSG00000080655, Gm30570, Esr1, Syne1, Vip, Ulbp1, Lrp11, Pcmt1, Mir5104, Gm48757, Gm48760, Gm15568, Gm5177, Gm48406, Epm2a, Gm22546,
Gm48721, Gm48798, Gm7525, Plagl1, Gm24343, Gm48844, Gm47703, Gm32283, Reps1, ENSMUSG00000110938, Slc35d3, Gm48714, ENSMUSG00000092051, ENSMUSG00000111006, ENSMUSG00000111227, Gm2467, Gm29323, ENSMUSG00000097053, Gm26528, ENSMUSG00000097352, Taar2, Gm53002, ENSMUSG00000112803, Gm47835, Gm24286,
ENSMUSG00000111427, ENSMUSG00000112409, ENSMUSG00000112521, Gm47908, Gm48018, Gm48045, Hs3st5, Slc16a10, BC048559, ENSMUSG00000086428, Gm48670, ENSMUSG00000111171, ENSMUSG00000111368, Gm47388, Gm47392, Gm47353, Gm47378, Gm47023, Gm48787, Gm47610, Gm47622, ENSMUSG00000094738, Gm47970, Msl3l2, Pkib,
Gm23223, Septin10, Sowahc, ENSMUSG00000071280, Ddit4, Vsir, Adamts14, Pald1, Nodal, Gm48086, Eif4ebp2, Ppa1, Mir5108, Gm47919, Mir7662, Tspan15, ENSMUSG00000105203, Stox1, Gm48353, ENSMUSG00000088674, Gm16143, Pbld1, ENSMUSG00000111941, ENSMUSG00000089835, Gm48022,
ENSMUSG00000112566, A330049N07Rik, Gm47098, Mif, Gm47744, Derl3, 2610028H24Rik, Slx9, Icosl, ENSMUSG00000112662, Gm47992, ENSMUSG00000084496, ENSMUSG00000064317, Casp14, Slc1a6, Or7a42, Or7a36, Gm47015, Hcn2, Fstl3, Prss57, Stk11, 2310011J03Rik, Plk5, Gm15124,
Gm15123, Atp8b3, Gm49322, Ap3d1, Snord37, ENSMUSG00000090230, Mfsd12, Nfic, S1pr4, Gm47561, Slc41a2, Washc4, ENSMUSG00000111487, Ckap4, Mterf2, Ascl4, ENSMUSG00000112613, Gm19989, ENSMUSG00000054027, ENSMUSG00000089666, Ascl1, Sycp3, Gm48108, ENSMUSG00000111919, ENSMUSG00000065005,
Gm48144, Nr1h4, Gm25390, Elk3, Hal, Fgd6, Gm4792, Mir3058, Nudt4, Gm24433, Gm48428, ENSMUSG00000111981, Zc3h11d, Gm35722, Gm47025, Gm5175, Gm36997, Gm48380, Myf5, Gm23105, ENSMUSG00000112595, Bbs10, Glipr1, Glipr1l3, Gm47419,
Kcnc2, Atxn7l3b, ENSMUSG00000097185, Gm22507, Gm40765, Trhde, ENSMUSG00000084865, ENSMUSG00000096208, Lgr5, ENSMUSG00000093404, Gm31593, Gm26579, ENSMUSG00000112242, Lrrc10, Gm9002, Gm32235, Saxo6, Gm47958, Grip1os3, ENSMUSG00000112243, Gm47026, Gm47009, Mir763, ENSMUSG00000112846, Gm48591,
ENSMUSG00000111926, Gm50454, Avpr1a, Gm48878, Mir8104, 4930503E24Rik, Gm47839, ENSMUSG00000112208, Atp23, B4galnt1, Mbd6, ENSMUSG00000092593, Zbtb39, Rdh16, Sdr9c7, Baz2a, Gm52965, Stat2, Il23a, Ankrd52, ENSMUSG00000088393, Myl6b, Bloc1s1, Itga7, Tmt1b,
Or6c38, ENSMUSG00000084732, Or6c207, Or6c6b, Or6c68, Or6c208, Or10p1, Or6c209, Or6c211, Or6c3b, Or6c212, Or6c65, Or6c33, Or6c74, Or9r7, Neurod4, Pisd-ps1, Sfi1, Rnf185, 8430429K09Rik, Morc2a, Tug1, Mtfp1, ENSMUSG00000083838, Gm11032,
Camk2b, ENSMUSG00000084231, Nacad, Gm11979, Igfbp3, Pkd1l1, Gm36954, Vwc2, ENSMUSG00000086584, ENSMUSG00000083859, Gm37319, ENSMUSG00000101316, Cnrip1, Gm12017, ENSMUSG00000103828, Rab1a, ENSMUSG00000084362, Gm12039, ENSMUSG00000082040, Gm12053, ENSMUSG00000077621, Commd1, Commd1b, Gm24398, Pus10,
Pex13, Gm10466, Mir6372, ENSMUSG00000069939, Gm23109, Ccdc88a, ENSMUSG00000080906, Acyp2, ENSMUSG00000083655, Psme4, Gm12106, Hbq1a, Efcab9, Gm24192, ENSMUSG00000080749, Gabrg2, Atp10b, Lsm11, Mir8100, Mir7239, Havcr1, Sgcd, Ifi47, ENSMUSG00000082116, Or2y1d,
ENSMUSG00000080487, Mir6919, Gm26542, Zfp454, Or1ad1, Or1x6, Gm11188, Gm50459, ENSMUSG00000080768, Slc22a21, P4ha2, Lyrm7os, Anxa6, Ccdc69, Slc36a1os, ENSMUSG00000081107, ENSMUSG00000086460, Glra1, Gria1, ENSMUSG00000065806, Sap30l, Hand1, ENSMUSG00000089280, Irgm2, Igtp,
Gm12255, Or2t47, Or2t43, Or2w3, Cfap144, Btnl10, H3f4, Wnt9a, ENSMUSG00000108457, Pld6, Mir6921, Flii, Rps13-ps5, Gm12272, Epn2, Gm26964, ENSMUSG00000081340, ENSMUSG00000084020, Fbxw10, ENSMUSG00000085532, ENSMUSG00000081455, Gm12295, Map2k4, Zkscan6, Tmem238l,
Adprm, Sco1, Myh13, Rcvrn, Glp2r, Gm12303, Gm12305, Rnf222, Rpl26, Tmem107, Efnb3, Trp53, Gm12309, Tnfsfm13, Tnfsf12, ENSMUSG00000081333, Slc35g3, Tmem102, Gps2, Dvl2, Acadvl, Bacc1, Gm21988, Alox12, Alox15,
Med11, Cxcl16, Zmynd15, 4930544D05Rik, Kif1c, Inca1, ENSMUSG00000093858, Smim48, Xaf1, Tekt1, Spns2, Ube2g1, Camkk1, 4732414G09Rik, P2rx5, Ctns, Shpk, Or1e21, Or1e34, Or1a1, Ccdc92b, ENSMUSG00000093164, Gm24211, Gm22733, Mir132,
Mir212, 1700016P03Rik, Wdr81, Prpf8, ENSMUSG00000109715, Rflnb, Vps53, Gm12341, Git1, ENSMUSG00000077442, ENSMUSG00000081924, Flot2, Slc46a1, ENSMUSG00000080600, Rab11fip4, Gm25867, ENSMUSG00000086474, Crlf3, Adap2, Tmem98, Spaca3, 4930507D10Rik, ENSMUSG00000084996, Rad51d, Gm48434,
Ccl5, Wfdc17, Wfdc18, Tada2a, Gm11439, ENSMUSG00000088136, ENSMUSG00000087779, Tbx4, ENSMUSG00000080823, Mir21a, Mir301, ENSMUSG00000084796, Mir142b, Mir142, Or4d1, Gm11493, Elobl, Nog, LOC108167922, Spata20, Xylt2, Gm11542, Gm11541, Gm22456, Ppp1r9b,
Dlx4, Gm11514, Gm9796, Zfp652, Zfp652os, ENSMUSG00000098425, ENSMUSG00000075589, Cdk5rap3, D030028A08Rik, Scrn2, Mir7235, Epop, Pip4k2b, Mir8102, Plxdc1, Mir5119, ENSMUSG00000084457, Gm12352, Lrrc3c, Gm22059, Med24, ENSMUSG00000077285, Krt10, Gm11940, Krt40,
Krtap3-1, Krtap9-3, Krtap4-1, Krtap4-2, ENSMUSG00000086688, Krt36, Krt17, Klhl10, Nt5c3b, Acly, Kcnh4, Stat5b, Cavin1, Mir6928, Ccr10, Gm28156, Mir6929, ENSMUSG00000085594, 4930417O22Rik, Gm20659, Asb16, Rundc3a, ENSMUSG00000082487, Psmb5-ps, ENSMUSG00000084375,
ENSMUSG00000086162, Adam11, C1ql1, Dcakd, Plcd3, Acbd4, ENSMUSG00000092371, ENSMUSG00000085360, Plekhm1, Lyzl6, ENSMUSG00000106014, Gm11660, Itgb3, Gm11639, Gm11653, Gm11651, Kcnh6, Dcaf7, Gm23645, Cd79b, ENSMUSG00000085245, Gm11714, ENSMUSG00000086078, ENSMUSG00000087393, Abca8a,
Kcnj16, ENSMUSG00000081088, Sstr2, Cog1, Otop2, Hid1, ENSMUSG00000085072, Trim80, ENSMUSG00000084277, Tsen54, Recql5os1, ENSMUSG00000087064, Unc13d, Trim47, Srp68, Qrich2, Gm11739, Snord1a, Snord1b, ENSMUSG00000054418, Syngr2, Pgs1, Cep295nl, Lgals3bp, Cant1,
Cbx2, Ccdc40, Tbc1d16, Mir1932, Nptx1, Aatk, Cep131, Gm11770, Cenpx, Lrrc45, Fn3k, Rab10, Dtnbos, Pomc, Efr3b, Gm48122, ENSMUSG00000084597, Ncoa1, 2900045O20Rik, Gm48610, Fkbp1b, Mfsd2b, Apob, Gdf7, ENSMUSG00000111889,
Gm48075, Gm47391, Gm48774, Gm38407, Gm48088, 4930511A02Rik, Gm34637, Rpl21-ps2, Gm48311, Gm48482, Lratd1, 4930448C13Rik, Mir6387, Gm48558, Gm48291, Pdia6, Nol10, ENSMUSG00000114024, Gm48392, Adam17, Gm49586, ENSMUSG00000113587, ENSMUSG00000113669, Gm47713, Gm47799,
Gm25408, Gm48809, ENSMUSG00000092931, Gm16267, F730043M19Rik, Gm47506, Gm47357, ENSMUSG00000052376, Gm34047, Agr3, Gm18115, Gm25438, Meox2, Gm47855, Gm24069, Arl4a, Scin, Gm17056, ENSMUSG00000077613, Gm47374, Gm47371, Gm47030, Gm15902, ENSMUSG00000089226, Gm48543,
Foxg1, Prkd1, Heatr5a, Mir1892, ENSMUSG00000096214, ENSMUSG00000094826, ENSMUSG00000093815, Gm27014, ENSMUSG00000113467, Aldoart2, Gm48655, Ralgapa1, ENSMUSG00000046747, ENSMUSG00000092949, Gemin2, Gm48365, Gm48367, ENSMUSG00000064958, Gm5653, Gm4806, ENSMUSG00000077270, Gm15571, Gm49384, L2hgdh, Cdkl1,
ENSMUSG00000020992, Gm18030, ENSMUSG00000112945, ENSMUSG00000113302, Gm46355, ENSMUSG00000113707, ENSMUSG00000088686, 4930404H11Rik, Gm47556, Gpr135, Six6, Prkch, Syt16, Rhoj, ENSMUSG00000118552, Gm47053, Gm35189, Gm24775, Gm24994, ENSMUSG00000097729, Gm47765, Gm30025, 1700052I22Rik, Adam4, Gm16572,
Gm16570, Ttc9, Gm47184, Gm3791, Acot3, Gm40474, ENSMUSG00000113776, Vsx2, Syndig1l, Rps6kl1, Eif2b2, Mir6938, ENSMUSG00000113249, ENSMUSG00000075973, ENSMUSG00000106297, 4732487G21Rik, Tmem63c, Gm15745, Gstz1, Pomt2, Gm6566, Samd15, Ism2, Gm18627, ENSMUSG00000113089,
Gm6190, Gm47684, ENSMUSG00000077096, ENSMUSG00000114085, Gm47566, Gm40893, Gm25486, 4930474N09Rik, Gm47196, Gm16285, Tc2n, Lgmn, Golga5, Lyset, Moap1, Gon7, Gm28051, Ubr7, Gm47042, Gm7143, Gm47201, Gm37496, Gm47650, Mir3069, Bdkrb1,
Gm48807, Gm46378, 4933406K04Rik, Eml1, Begain, Meg3, Mir493, Mir3071, Mir434, Mir432, Mir136, ENSMUSG00000087885, Gm24895, DQ267101, Gm37899, Mirg, ENSMUSG00000112940, Gm34785, Gm48630, ENSMUSG00000114110, ENSMUSG00000097381, Gm40578, Snora28, 2810029C07Rik, Gm15995,
Ppp1r13b, Mir203, Inf2, Adss1, Clba1, Cdca4, Mir6941, Tex22, Tmem121, Ighd5-6, Ighv5-2, ENSMUSG00000094164, Ighv5-9, Ighv12-2, Ighv7-4, Ighv13-1, Ighv1-5, ENSMUSG00000098357, ENSMUSG00000094546, ENSMUSG00000103300, ENSMUSG00000106599, Rapgef5, Gm20613, Gm49602, Gm18032,
Gm9616, Tasor2, ENSMUSG00000093010, Gm47451, ENSMUSG00000113241, ENSMUSG00000113225, Gm48649, Gm28155, ENSMUSG00000088609, Gm47323, Ero1b, Gpr137b-ps, Gm48440, Gm48445, Gm48455, Prl2c3, Gm48544, ENSMUSG00000084734, Gm47884, Mplkip, Sugct, Mir466i, Gm5628, 4930448F12Rik, Trgj1,
Gpr141, Mir6942, Zkscan3, Or2b2b, H4c17, Prss16, Vmn1r212, Vmn1r222, 4930557F10Rik, 4930586N03Rik, Slc17a3, Gm22013, D130043K22Rik, 4932702P03Rik, Gpld1, Hdgfl1, 4921520N01Rik, Prl7a2, Prl4a1, Mboat1, Gm23206, Uqcrfs1, Exoc2, ENSMUSG00000056257, Gm23351,
A530084C06Rik, Gm48073, Gm54771, Serpinb1-ps1, Serpinb6a, 1110046J04Rik, Gm47152, Gm47151, Gm47217, ENSMUSG00000114746, ENSMUSG00000100932, ENSMUSG00000114800, Ssr1, ENSMUSG00000114525, Gm47039, ENSMUSG00000114247, ENSMUSG00000092835, Nol7, Gm47683, ENSMUSG00000112983, Gm23104, Gmpr, Fam8a1, Tpmt, Kdm1b,
Gm48581, 4930471G24Rik, 4931429P17Rik, Id4, Mirlet7d, Wnk2, Susd3, Ecm2, Ogn, Nxnl2, ENSMUSG00000065771, Gm2762, Gm34022, Gm48550, ENSMUSG00000025867, ENSMUSG00000089341, Gm31188, Gm47816, Prr7, Mir6945, Tmed9, ENSMUSG00000098962, ENSMUSG00000098328, Gm22777, Rmi1,
ENSMUSG00000114208, Spata31d1a, ENSMUSG00000114490, Gm48396, ENSMUSG00000080666, Gm3325, ENSMUSG00000113690, ENSMUSG00000113495, Gm47584, ENSMUSG00000113459, Gm46424, Gm47003, ENSMUSG00000089092, Gm48219, Gm48221, Gm48222, ENSMUSG00000097483, Gm48414, Ptdss1, Mterf3, Zfp712, ENSMUSG00000114516, BC048507, ENSMUSG00000106556, ENSMUSG00000114038,
Trip13, Brd9, Slc9a3, Gm47435, ENSMUSG00000077337, Gm23127, Gm8288, Spata9, Fam81b, Slf1, 2210408I21Rik, ENSMUSG00000096005, Gm28526, Gm4211, ENSMUSG00000043889, Polr3g, Mblac2, ENSMUSG00000114687, Gm17750, ENSMUSG00000092840, Hapln1, ENSMUSG00000089070, Gm29540, Acot12, 4833422C13Rik,
Ankrd34b, ENSMUSG00000090907, Gm47075, Scamp1, Gm16243, F2r, Iqgap2, Gm48133, Gm48138, ENSMUSG00000113379, Gm48575, Gm48609, ENSMUSG00000114425, Gm5086, Gm21976, Btf3, ENSMUSG00000092116, ENSMUSG00000114689, Gm47057, Ptcd2, Mrps27, Cartpt, Smn1, Naip1, Rad17,
ENSMUSG00000052293, ENSMUSG00000078941, ENSMUSG00000085340, Gm47533, ENSMUSG00000096642, Gm30551, ENSMUSG00000084860, Rnf180, ENSMUSG00000114422, Gm28989, Gm28988, AI197445, Rps3a3, ENSMUSG00000114320, ENSMUSG00000086201, Gm15286, Setd9-ps, Il6st, Gm47827, Mtrex, Dhx29, Mcidas, Esm1, Hspb3, Gm10732,
Ccl28, ENSMUSG00000114369, ENSMUSG00000096182, Gm3115, Gm11105, ENSMUSG00000079379, Gm3558, Flnb, Kctd6, Hmgb3-ps, Gm48442, ENSMUSG00000114853, Gm5087, Gm15913, Or2t1, Gm48860, Gm47763, ENSMUSG00000114890, ENSMUSG00000114548, Nid2, Gm48395, Dnajc9, Ppp3cb, Camk2g, Gm30108,
Vdac2, Gm37590, Gm46443, Gm49098, Gm18276, Gm47907, Gm32224, Gm27185, Crb1-ps, Gm48004, ENSMUSG00000114553, ENSMUSG00000077212, Gm24916, Gm49094, Galnt15, Timm23, Arhgap22, Gprin2, Gm49203, ENSMUSG00000115431, Sncg, Gm49025, Gm19016, Gm25204, ENSMUSG00000098723,
Nrg3, 1700109I08Rik, Gm48134, ENSMUSG00000114544, Gm8317, ENSMUSG00000081840, Bmp4, Rubie, Mir378c, Gm49134, ENSMUSG00000114977, Gm35166, Gm41148, Gm35360, Gm49154, Gm22699, LOC118568148, Ap5m1, Exoc5, Slc35f4, Or4l1, Or4k15b, Or4k1, Or4k2, Or4n4,
Ear6, Ndrg2, Gm49258, Trav9n-1, Trav7n-6, Trav8n-2, Trav18, Trdv4, Trdd2, Traj5, ENSMUSG00000115270, ENSMUSG00000096030, Psmb5, Slc22a17, Cmtm5, Gm29015, Gm23596, Gm49022, Dhrs4, Carmil3, Gm49117, Rnf31, Psme2, Mdp1, Tinf2,
Gm49067, Dhrs1, Nop9, Cideb, Ltb4r2, Nfatc4, Nynrin, Ctsg, Zmym5, Gm48906, Gm8983, Gja3, Cab39l, Setdb2, Sgcg, Kpna3, Spryd7, Gm26916, ENSMUSG00000098967, Dleu7, Gm4131, Gm48433, Adam2, Chrna2, Gm38409,
Nefm, Gm46476, Mir6950, ENSMUSG00000114316, ENSMUSG00000114446, Ccar2, Phyhip, Reep4, Mlnr-ps, ENSMUSG00000115085, Rcbtb2, Sucla2, Htr2a, Rubcnl, Gm15629, Siah3, Snora31, Gm25517, ENSMUSG00000115625, Gm30246, Ccdc122, Lacc1, Gm48959, Tnfsf11, ENSMUSG00000092774,
ENSMUSG00000115450, Vwa8, Gm49016, Gm6997, Gm9748, Gm49045, 4930529K09Rik, ENSMUSG00000077948, Gm48922, ENSMUSG00000115479, Gm25415, Gm10110, Gm48989, Gm24770, ENSMUSG00000115052, Gm49007, Gm33525, Gm25831, ENSMUSG00000115242, Gm49026, Gm41230, Gm49225, ENSMUSG00000095037, ENSMUSG00000088971, Gm34589,
Mycbp2, ENSMUSG00000060143, Trim52, Slitrk1, Gpc5, ENSMUSG00000093589, ENSMUSG00000115515, Gm23302, Abcc4, ENSMUSG00000115146, ENSMUSG00000115835, Gm9391, Farp1, Gm49035, Timm8a2, Ggact, 4930594M22Rik, Gm49294, Ghr, Gm49301, ENSMUSG00000114998, C9, Gm7666, Gm2245, ENSMUSG00000115591,
Gm49247, Brix1, Rad1, ENSMUSG00000089250, Gm49276, ENSMUSG00000080596, Gm49161, ENSMUSG00000098700, Cdh18, ENSMUSG00000115840, Gm48996, Fbxl7, ENSMUSG00000115138, Otulinl, Mir3964, Ankrd33b, Gm49300, ENSMUSG00000068964, Marchf6, ENSMUSG00000115140, Cpq, Gm9643, Matn2, Gm24523, Rpl7a-ps3,
Gm49263, ENSMUSG00000089811, Gm24833, Gm49397, ENSMUSG00000115525, 2310043O21Rik, Atp6v1c1, Fzd6, ENSMUSG00000097875, Gm49254, ENSMUSG00000087905, Tmem74, Pkhd1l1, Kcnv1, Gm38541, Gm23530, ENSMUSG00000115775, Eif3h, Gm41322, Ext1, Mal2, ENSMUSG00000115657, Gm49257, Gm49210, Gm49213,
ENSMUSG00000047807, ENSMUSG00000061490, Gm36677, Gm24696, ENSMUSG00000072541, Gm21961, Efr3a, ENSMUSG00000115784, Tg, Gm49422, Gm19199, Gm49460, ENSMUSG00000115693, Mir151, Adgrb1, Ly6d, ENSMUSG00000100880, ENSMUSG00000101132, Gm37042, Ly6c1, Puf60, BC024139, Grina, Smpd5, Exosc4,
Mir6954, Lrrc24, Gm49540, Gm24056, Gm3787, 1700025B11Rik, Cacng2, ENSMUSG00000092375, Gm26329, Kctd17, Gm49490, Gm10865, Ankrd54, Ddx17, Gm49520, Dnal4, ENSMUSG00000116125, Snord83b, Mgat3, Atf4, Gm49512, Adsl, 8430426J06Rik, Slc25a17, Gm22067,
Snu13, Cyp2d11, ENSMUSG00000098677, Nfam1, Rrp7a, ENSMUSG00000075511, Bik, Rtl6, Prr5, Fbln1, Gm49539, Ppara, Gtse1, Gramd4, Tafa5, Ttll8, Panx2, Sco2, Adamts20, Col2a1, Or5bs2, Or11m3, Ccnt1, ENSMUSG00000091050, Rnd1,
Gm34152, Arf3, Gm49442, Mir6960, C1ql4, Dnajc22, Kcnh3, Cers5, ENSMUSG00000077443, ENSMUSG00000116182, Tmt1a3, ENSMUSG00000084688, Letmd1, Slc4a8, Scn8a, Fignl2, Tamalin, A330009N23Rik, Krt86, Krt6a, Krt18, Igfbp6, Soat2, Itgb7, Gm24128,
Npff, Calcoco1, Hoxc12, ENSMUSG00000098541, ENSMUSG00000099328, ENSMUSG00000085048, ENSMUSG00000093262, Cdip1, Rogdi, Ubn1, ENSMUSG00000087168, Abat, ENSMUSG00000116348, Tekt5, ENSMUSG00000115992, Txndc11, ENSMUSG00000080790, Mir365-1, ENSMUSG00000109857, Parn, Gm15950, Cep20, Gm49530, ENSMUSG00000095165, ENSMUSG00000116102,
ENSMUSG00000077350, Gm18334, Gm44932, ENSMUSG00000116676, Ppm1f, ENSMUSG00000084792, Ypel1, Ppil2, 2610318N02Rik, Mir301b, ENSMUSG00000096434, Rimbp3, Serpind1, Gm49684, ENSMUSG00000116777, Dgcr2, Gm20518, Gsc2, Prodh, Rtn4r, Tango2, Tbx1, Gp1bb, Iglv1, Iglv2,
Gm25762, Or2l13b, ENSMUSG00000116913, Vwa5b2, Ece2, Gm4462, Clcn2, Chrd, Gm46544, Gm25810, ENSMUSG00000116761, Dgkg, Gm6630, ENSMUSG00000084439, Gm49514, Masp1, Gm45338, Gm6640, Gm46545, ENSMUSG00000098103, P3h2, Gm10823, Gm26834, Gm32679, Gm20040,
Atp13a3, Gm49757, Gm49756, ENSMUSG00000087605, Gm49736, Nrros, Pcyt1a, ENSMUSG00000116916, Gm15829, Sec22a, ENSMUSG00000052192, ENSMUSG00000116728, Csta1, Gm49653, Casr, Cd86, Ildr1, Hcls1, Gsk3b, ENSMUSG00000095395, ENSMUSG00000105863, ENSMUSG00000098908, Pla1a, ENSMUSG00000081444, Mir6540,
Gm19522, ENSMUSG00000081824, ENSMUSG00000096684, Sidt1, Cd200r1, Cd200r4, Gm17928, Cd200, Gm5485, Trat1, Dzip3, ENSMUSG00000087066, ENSMUSG00000116706, Zbtb11, ENSMUSG00000102101, Adgrg7, Gm49581, Gm49576, Dcbld2, St3gal6, Cpox, Or5k1b, Or5k14, Or5k15, Or5k17,
Or5h18, Or5h19, ENSMUSG00000108565, Or5h22, Or5ac22, Or5ac24, ENSMUSG00000116962, Gm33912, Csnk2a2ip, ENSMUSG00000093149, ENSMUSG00000116811, Gm9584, ENSMUSG00000095094, ENSMUSG00000092599, Gm49650, Gm49676, Lipi, Rbm11, Gm15553, Samsn1, ENSMUSG00000102344, Gm37606, ENSMUSG00000102267, ENSMUSG00000116923, Mrpl39,
Gm49226, Gm6278, Ltn1, Map3k7cl, Krtap13-1, 4930553J12Rik, Krtap6-1, Krtap6-7, Gm49613, Gm7856, Mir6367, ENSMUSG00000099268, ENSMUSG00000051297, Mir802, ENSMUSG00000116846, Gm49961, Sim2, Gm23692, Get1, Fam3b, C2cd2, Gm16569, Gm49797, Gm49221, Cldn20,
Nox3, Serac1, Gm29719, Gm2808, Dynlt1f, ENSMUSG00000116644, Tagap1, Rnaset2a, Gm49673, Cep43, T, Gm17748, ENSMUSG00000117290, A230009B12Rik, ENSMUSG00000117061, Mas1, Pnldc1, Acat2, Gm11166, Gm19283, Afdn, Smoc2, Dynlt2a3, Ermardl2, ENSMUSG00000116655,
4933401D09Rik, Lnpep, Vmn2r127, Vmn1r-ps140, Vmn2r-ps127, Vmn2r107, Vmn1r231, Vmn1r233, Vmn1r-ps146, ENSMUSG00000116768, Zfp983, ENSMUSG00000049202, Zfp994, Vmn2r111, Gm18214, Vmn2r-ps133, Vmn2r115, Vmn2r117, ENSMUSG00000085185, Ntn3, Tsr3, Gnptg, Rpusd1, Mslnl, Rhbdl1,
Pigq, Decr2, Nme4, ENSMUSG00000049124, Rgs11, Gm50269, Gm8225, Nkx2-5, Gm17382, Gm50328, Mir7216, Grm4, Smim29, ENSMUSG00000116884, Gm49741, ENSMUSG00000086485, Gm49802, ENSMUSG00000085521, Gm49861, Lhfpl5, Brpf3, Gm16195, Mtch1, Fgd2, Tmem217b,
Tbc1d22bos, Mir7667, Ccdc167, ENSMUSG00000117434, Gm50019, Tuba-rs1, ENSMUSG00000118382, ENSMUSG00000117786, Rsph1, Gm49999, ENSMUSG00000088406, Notch3, Pglyrp2, Zfp799, Phf8l, Or10h1b, Nfilz, ENSMUSG00000089189, Kank3, ENSMUSG00000092571, Smim40, Rgl2, Hsd17b8, H2-Aa, H2-Eb2,
Tsbp1, ENSMUSG00000082103, Ppt2, Gm20460, C2, Zbtb12, Clic1, ENSMUSG00000096022, Ddah2, Mpig6b, D17H6S53E, Gm20522, Gm16181, Gm25128, H2-Q3, H2-T24, H2-T23, Gm8810, ENSMUSG00000092374, Rpp21, Trim31, Rnf39, H2-M5, Or2h2c, Gm19807,
ENSMUSG00000092408, ENSMUSG00000090556, Gm20429, Or12d12, ENSMUSG00000095603, H2-M2, Or14j9, Or2g25, Or2b4, Or14j6, Gm18522, Or2y3, Gm49820, Esp16, Esp15, Esp38, Gm49837, Crisp1, Crisp2, Opn5, ENSMUSG00000117011, Adgrf5, Ankrd66, 4930564C03Rik, Nfkbie,
Gm25008, Gm35692, Yipf3, Cnpy3, Ptcra, Ubr2, AI661453, Gm49893, Mocs1, Gm20540, Daam2, Gm16554, ENSMUSG00000117009, Gm36931, Gm37248, Gm37593, ENSMUSG00000107430, Slc5a7, ENSMUSG00000117249, St6gal2, Vmn2r118, ENSMUSG00000093740, Zfp119a, Zfp119b, Mpnd,
Plin5, Dpp9, Mir7b, Acsbg3, Cntnap5c, Rpl7a-ps5, Gm23447, Efna5, Fer, A930002H24Rik, AU016765, Gm49927, Gm49937, Ptprm, Gm49905, Gm38220, Gm49916, Ypel5, Srd5a2, Gm26749, ENSMUSG00000066958, Gm50028, Gm50029, Gm50034, Fez2,
Rmdn2, Gm49984, ENSMUSG00000117415, Hnrnpll, ENSMUSG00000071040, Gm50042, Gm50043, Gm50044, Gm9390, Gm19689, Kcng3, C430042M11Rik, ENSMUSG00000088193, Gm49967, ENSMUSG00000096415, ENSMUSG00000117422, Gm30117, Epas1, ENSMUSG00000095035, ENSMUSG00000117486, Gm50039, Lhcgr, ENSMUSG00000117566, ENSMUSG00000092706, ENSMUSG00000092549,
4930480K15Rik, Gm9411, Gm15404, ENSMUSG00000117582, Gm7411, Gm26682, ENSMUSG00000117548, ENSMUSG00000117519, ENSMUSG00000117359, Gm18581, ENSMUSG00000094334, Gm50027, Wac, ENSMUSG00000117505, ENSMUSG00000092097, Gm37148, Gm50055, Colec12, Gm50080, ENSMUSG00000092816, Gm25116, Mir133a-1, Gm18764, Gm7575, Lama3,
Gm29200, Gm7599, Gm50076, ENSMUSG00000063628, Gm15485, Gm7720, Dsc3, Dsg4, Dsg2, 4930426D05Rik, Dtna, Mir6360, Slc39a6, Elp2, Mocos, Gm49976, Gm49978, Gm7930, ENSMUSG00000117502, Polr2d, Gm26533, Gm16344, Proc, Gm5969, Stard4,
Gm6052, Gm22200, Gm26109, ENSMUSG00000117727, Slc23a1, Prob1, Sting1, C330008A17Rik, Cystm1, Sra1, E230025N22Rik, Cd14, Pcdha1, Gm37751, Gm38225, Pcdha4b, Pcdha4, Pcdha8, Pcdha9, Pcdhac1, Pcdhb6, Gm37446, Pcdhb17, Pcdhb19, Pcdhb20,
Gm24401, Pcdhgb5, Pcdhga9, Pcdhgc5, Gm29994, Hdac3, Pcdh12, ENSMUSG00000118193, ENSMUSG00000085289, Gm50397, Kctd16, ENSMUSG00000088611, ENSMUSG00000117745, ENSMUSG00000034339, ENSMUSG00000118058, Gpr151, Gm50213, ENSMUSG00000084959, Spink5, Spink12, Npy6r, ENSMUSG00000118013, Gm26262, ENSMUSG00000103616, Cdo1,
Gm49972, Lvrn, Gm6883, Gm50086, Gm50223, ENSMUSG00000117765, 1700065O20Rik, Pudp, Prr16, Gm50447, Srfbp1, Megf10, Gm50201, Fbn2, Slc27a6, Isoc1, Minar2, Mir7220, Csf1r, Sh3tc2, Gm50171, Piezo2, ENSMUSG00000087957, Gm37643, ENSMUSG00000097907,
Gm50153, Gm36092, Gm50159, Afg3l2, Prelid3a, Cep76, ENSMUSG00000117891, Mir7219, 4930546C10Rik, Gm18963, Gm50262, ENSMUSG00000076941, Gm50126, Myo5b, ENSMUSG00000088689, ENSMUSG00000094153, Mir6358, ENSMUSG00000087838, Slc14a2, Gm18978, Gm50209, Gm50211, Gm50423, Gm50414, ENSMUSG00000117842,
4930592I03Rik, Gm31503, Gm50419, Gm37216, Gm38576, Gm50404, Dok6, Gm25418, 1810055G02Rik, Gm36608, Unc93b1, Gstp1, Gstp2, Ssh3, Top6bl, Sptbn2, Rbm14, Gm21992, Ccs, Ccdc87, Gm54420, LOC132660285, Tmem151a, Catsper1, Cst6,
Tsga10ip, Gm31166, Ap5b1, Fam89b, Ltbp3, ENSMUSG00000098986, Mrpl49, Fau, Ehd1, Gm14963, Map4k2, Gm14965, Mir6991, Plaat3, Slc22a26, Slc22a27, 9830166K06Rik, Gm50139, Ahnak, Gm29231, Gm50321, Rab3il1, Fads2, Mir6993, Syt7,
Sdhaf2, Cpsf7, Vps37c, Gm5692, ENSMUSG00000099757, Oosp3, Gm25443, ENSMUSG00000108947, Gm4952, Or5b100, Or10w3, Or9i14, Gm37997, Gm17068, Mir496b, ENSMUSG00000118270, Gm50181, Aldh1a7, Tmc1, 1110059E24Rik, Gm22506, ENSMUSG00000098739, Gm50300, Gm50308, Dmrt2,
2610016A17Rik, Gm50379, ENSMUSG00000090737, ENSMUSG00000100075, Rcl1, Gm26046, ENSMUSG00000117664, Rnls, ENSMUSG00000087112, Lipo5, Lipo3, ENSMUSG00000118513, Gm8980, Lipn, ENSMUSG00000080678, Gm50257, Ifit2, Ifit3b, ENSMUSG00000093373, Ppp1r3c, Gm25268, Exoc6, Tctn3, Blnk, Tm9sf3,
Zdhhc16, Exosc1, Golga7b, Hps1, Gm16244, ENSMUSG00000092250, Slc25a28, Entpd7, 4933403J19Rik, Cyp2c23, Sec31b, Gm6807, Poll, Dpcd, Npm3, Gm15491, Pprc1, 2310034G01Rik, Ina, Calhm1, Stn1, Col17a1, Cfap43, Gm50444, Bbip1,
Adrb1, Afap1l2, Trub1, ENSMUSG00000087002, Slc18a2, Gm29261, Rps12-ps3, Pdzd8, ENSMUSG00000091378, Fam204a, Prlhr, ENSMUSG00000089598, ENSMUSG00000095530, ENSMUSG00000105118, Mplkipl1, Gm13191, ENSMUSG00000086670, ENSMUSG00000080820, Gm13216, Dhtkd1, Proser2, Gm13384, Gm13256, ENSMUSG00000075534, Mir669d-2,
Mir669a-3, ENSMUSG00000104561, ENSMUSG00000105365, ENSMUSG00000094327, Gm37520, E030013I19Rik, St8sia6, Gm37499, Nebl, ENSMUSG00000082520, Gm13353, Spag6, Gm13344, ENSMUSG00000089576, Gpr158, Nxph2, ENSMUSG00000083172, Pax8, Gm38383, Nsmf, ENSMUSG00000092845, Gm53031, Grin1os, Abca2, Tmem141,
Camsap1, ENSMUSG00000087595, Lhx3, Gm13568, Snhg7os, Surf4, Stkld1, Brd3os, Brd3, Col5a1, F730016J06Rik, Mrps2, Gm22675, Gm13393, Ntng2, 6530402F18Rik, Endog, Gm16323, ENSMUSG00000085491, Hmcn2, Gm13427, ENSMUSG00000050592, Prrc2b, ENSMUSG00000099155, Gm23369,
St6galnac6, Fpgs, Gm23546, Angptl2, Zbtb34, ENSMUSG00000085742, ENSMUSG00000085463, Pbx3, ENSMUSG00000083503, Gm13448, Traf1, Gm43128, Or1j18, Or1j19, Or1j21, Or1v1-ps1, Or1n1, Or1j20, Or1l8, Or1b1, Lhx2, Gm25081, Mir181b-2, ENSMUSG00000098953, Gm13460,
Gm13477, Gm13470, ENSMUSG00000083866, Gm13481, Orc4, Mbd5, Lypd6, Gm13488, Gm13499, Gm23505, Gm13491, ENSMUSG00000089609, Neb, Gm13522, Gm23315, Rprm, Gm24549, Kcnj3, Gm13527, Gm13582, Gm13626, ENSMUSG00000087518, Dpp4, Gm13564, Fap,
Ifih1, Gm13595, Scn7a, Nostrin, Gm13631, Gad1os, Gm13663, ENSMUSG00000084213, Gm11084, Hoxd12, Agps, Pjvk, ENSMUSG00000089462, Frzb, Gm24461, ENSMUSG00000088194, Zfp804a, Gm13685, Gm13686, ENSMUSG00000099206, ENSMUSG00000085135, Or5ak24, Or8k16, Or9g19, Or9g4b,
Gm13720, Or2ah1, Or5ar1, Or5ap2, Or5m5, Or5m3, Or5al5, Or8k1, Or8k18, Or8k20, Gm13719, Or8k23, Or8k24, Or8k26-ps1, Or8k27, ENSMUSG00000080752, ENSMUSG00000111105, Or5t9, Or8h6, Or8h7, Or8h9, Or5t16, Or5t17, ENSMUSG00000110886, ENSMUSG00000089732,
Or10ag56, Or12e7, Or10ag59, Or10ag60, Or5w11, Or8w1, Or5w1, Or5w12, Or5w16, ENSMUSG00000111543, Or5w19, Or5l13, Or5d47, Or9m2, Or5w21-ps1, Or5d18, Or5d36, Or5d39, Or5d42-ps1, ENSMUSG00000082237, ENSMUSG00000083855, Or5d46, Or5d3, Or4c31, Or4c101,
Or4p4, Or4c11b, Or4c105, Or4c106, Or4c11, Or4p8, Or4c29, Or4c109, Or4c113, Or4c119, Or4c122, Or4a68, Or4a72, Or4a77, Or4c52, Or4b13, Or4b12, Ptpmt1, Slc39a13, Mir1955, Alx4, Gm13797, Gm17075, Commd9, ENSMUSG00000085110,
ENSMUSG00000065683, Cd44, Gm13996, ENSMUSG00000083495, ENSMUSG00000082845, Mir1902, ENSMUSG00000077236, Tcp11l1, Wt1, Wt1os, Gm13901, Gm13912, Ccdc34, Gm13936, Bbox1, Potefam1, Or4k35, Or4k77, Or4k40, Or4g7, Or4k45, Or4k48, Gm44840, Or4k49, Or4k52,
Or4f7, Or4f14, Or4f57, Or4f6, Lpcat4, Chrm5, Ryr3, Gm26505, Grem1, Gjd2, Gjd2os, ENSMUSG00000084620, Rasgrp1, 1700054M17Rik, Ankrd63, Plcb2, Inafm2, Rpusd2, Gm14137, Gm14207, Itpka, Pla2g4e, Cdan1, ENSMUSG00000105465, Ccndbp1,
Ppip5k1, Gm14020, Terb2, Patl2, Coxfa4l3, Sqor, Slc24a5, ENSMUSG00000086416, Cep152, Cops2, Itpripl1, Adra2b, Gpat2, Fahd2a, Kcnip3, Prom2, Gm14229, Mrps5, Mal, Gm14010, ENSMUSG00000087528, Gm28196, Tmc2, Ptpra, Mir6973b,
Mavs, Gm22902, Gm39938, Gm14051, Gpcpd1, Rpl23a-ps4, Gm22245, ENSMUSG00000081243, Plcb1, Gm14209, Lamp5, Gm14073, Sel1l2, ENSMUSG00000080711, Smim26, ENSMUSG00000088711, Gm14092, Gm14111, ENSMUSG00000089316, ENSMUSG00000098763, Thbd, Cstdc1, Gm14128, Snph, Rspo4,
Fam110a, AA387200, Scrt2, Rbck1, Id1, ENSMUSG00000089898, Pdrg1, Bpifa5, Snta1, Zfp341, ENSMUSG00000097602, Map1lc3a, Myh7b, Spag4, Nfs1, Romo1, Norad, Gm14225, Aar2, Gm14169, 5430405H02Rik, Dsn1, Ctnnbl1, Gm23925, ENSMUSG00000081800
